# chromatin organization

Organism: Danio rerio
Source: Gene Ontology annotations
Aspect: biological process
Evidence codes: IBA biological aspect of ancestor; IEA electronic annotation; ISS sequence or structural similarity

The assembly or remodeling of chromatin composed of DNA complexed with histones, other associated proteins, and sometimes RNA.

Genes annotated directly (3):
- lrwd1 (leucine-rich repeats and WD repeat domain containing 1): involved in, ISS; IBA
- cabin1 (calcineurin binding protein 1): involved in, IEA; IBA
- banf1 (barrier to autointegration nuclear assembly factor 1): involved in, ISS

Genes annotated directly: involved in, IBA (17):
- gatad1 (GATA zinc finger domain containing 1)
- hmgn3 (high mobility group nucleosomal binding domain 3)
- hmgn1a (high mobility group nucleosome binding domain 1a)
- si:dkey-261m9.19 (si:dkey-261m9.19)
- si:dkey-261m9.6 (si:dkey-261m9.6)
- cdan1 (codanin 1)
- hmgn7 (high mobility group nucleosomal binding domain 7)
- fam50a (family with sequence similarity 50 member A)
- ubn2a (ubinuclein 2a)
- zgc:114046 (zgc:114046)
- hmgn6 (high mobility group nucleosome binding domain 6)
- hist2h2l (histone 2, H2, like)
- rad54l2 (RAD54 like 2)
- si:dkey-23a13.22 (si:dkey-23a13.22)
- hmgn1b (high mobility group nucleosome binding domain 1b)
- epc1a (enhancer of polycomb 1a)
- unm_sa38659 (un-named sa38659)

Genes annotated directly: involved in, IEA (27):
- asf1ba (anti-silencing function 1B histone chaperone a)
- asf1bb (anti-silencing function 1B histone chaperone b)
- brd7 (bromodomain containing 7)
- brd9 (bromodomain containing 9)
- cdyl (chromodomain Y like)
- dek (DEK proto-oncogene)
- dnajc2 (DnaJ heat shock protein family (Hsp40) member C2)
- hdac11 (histone deacetylase 11)
- hira (histone cell cycle regulator a)
- ino80 (INO80 complex ATPase subunit)
- kdm6bb (lysine demethylase 6B b)
- kmt2e (lysine methyltransferase 2E)
- mdc1 (mediator of DNA damage checkpoint 1)
- morf4l1 (mortality factor 4 like 1)
- prkcbp1l (protein kinase C binding protein 1, like)
- rad17 (RAD17 checkpoint clamp loader component)
- rag2 (recombination activating gene 2)
- spina (spindlin a)
- suz12a (SUZ12 polycomb repressive complex 2 subunit a)
- suz12b (SUZ12 polycomb repressive complex 2 subunit b)
- tonsl (tonsoku-like, DNA repair protein)
- topbp1 (DNA topoisomerase II binding protein 1)
- tp53bp1 (tumor protein p53 binding protein, 1)
- uvssa (UV-stimulated scaffold protein A)
- zgc:152774 (zgc:152774)
- zmynd11 (zinc finger, MYND-type containing 11)
- zmynd8 (zinc finger, MYND-type containing 8)

Further genes annotated to more specific terms (285):
si:dkey-103i16.6, piwil1, kat6b, prdm2b, bahd1, kdm2aa, znf644b, hmgb1b, cdk10, cbx1a, si:ch211-103n10.5, brd3a, apex1, bmi1b, kmt5b, kdm1a, kdm4ab, tdg.2, smyd1a, kdm5bb, tet1, baz2ba, tdrd5, tdrd1, phf14,
kdm5ba, setd7, prmt1, si:ch211-113a14.24, si:ch73-41e3.7, kdm5a, kdm3b, mbd1b, npm2a, smyd2b, chd1, rsf1a, kdm6ba, nsd2, pcgf1, arid1b, kdm8, uimc1, trip12, supt6h, stpg4, setd2, jarid2b, si:ch1073-159d7.5, satb2,
kdm4aa, itgb3bp, psip1a, chd8, primpol, prmt6, naa50, chd9, gatad2b, atf7ip, dnmt3bb.2, msl1b, chd4b, prmt8b, tasorb, arid1aa, brpf3b, kmt2ca, mysm1, vps72b, mllt10, nsd3, prkcbb, kmt2bb, atrx,
hist2h3ca1, znf827, kdm5c, kdm6a, hcfc2, setd1bb, prmt2, cited1, alx4a, kmt5ab, supt4h1, h2az2a, pbrm1, gtf3c4, smarca2, riox1, brd1b, cbx3a, uhrf1, tdrd9, prdm6, kmt5aa, suv39h1a, jmjd1cb, naa40,
cfdp1, glyr1, znhit1, nap1l1, sirt5, hdac8, kdm6al, setd3, jarid2a, mettl23, npm1a, babam1, ep300a, hist2h3c, rbbp7, meaf6, jade1, crebbpa, suv39h1b, waca, ruvbl2, smyd4, h1l1, mbd1a, rbbp4,
kat14, taf1, pbrm1l, nipblb, srcap, cenpi, kat2a, prdm16, sirt2, nipbla, chaf1a, spty2d1, ehmt1a, hp1bp3, oip5, hdac5, hcfc1b, prmt7, hist1h2a10, tasor2, sirt7, setd1ba, msl1a, prdm9, kat2b,
h2ax, ehmt1b, kdm7aa, mindy2, baz1a, znf644a, pphln1, nap1l4b, loxl2b, rnf8, usp16, stpg1, chaf1b, ddx11, nap1l4a, smarcb1a, setdb1a, phf19, chd7, smarcad1b, tet3, ezh1, phf2, crebbpb, smarcad1a,
hdac7a, jmjd1ca, znf335, bmi1a, satb1b, si:ch211-113a14.18, tada2b, ehmt2, brpf3a, tet2, kmt2cb, ruvbl1, ep300b, trrap, kdm1b, kat5b, kmt2ba, loxl2a, hoxb1b, tdrd3, smarca5, sirt1, kmt5c, carm1, sart3,
zgc:162255, nasp, kat8, kmt2d, psip1b, macroh2a1, arid2, rnf168, pou5f3, hdgfl2, si:ch1073-153i20.5, nsd1a, sirt3, dpf3, si:dkey-23a13.17, hdac1, tada2a, kdm2bb, vps72a, setdb1b, setdb2, chd6, znfx1, arid1ab, nsd1b,
ino80c, hdac7b, ntmt1, hdac4, ash1l, tasora, eed, ctps1a, jade3, ezh2, nbn, chd5, cenpp, padi2, brd4, hdac3, ercc6, smyd3, gatad2ab, kdm7ab, dot1l, piwil2, bptf, zgc:110216, hdac9b,
chd3, bend3, chd2, kat6a, histh1l3, chd1l, npm1b, setd1a, shprh, kdm2ab, kmt2a, chtopa, jmjd6, hdac12, baz2a, bap1, si:ch73-368j24.11, actl6a, jade2, cecr2, chd4a, naa60, smyd5, hpf1, smyd2a,
arb2a, vrk1, rnf2, phf8, baz1b, dnmt1, smarca1, sox19b, si:ch73-368j24.12, haspin

Identifier: GO:0006325
Synonyms: chromatin organisation; establishment of chromatin architecture; establishment or maintenance of chromatin architecture
Parent terms: is a cellular component organization
Child terms with annotated genes: nucleosome assembly (25); DNA replication-dependent chromatin assembly (6); chromatin remodeling (282); CENP-A containing chromatin assembly (5); sperm DNA condensation (2); heterochromatin organization (53); chromatin looping (2); chromosomal DNA methylation maintenance following DNA replication (1); nucleolar chromatin organization (3)
